# RKO

Organism: Homo sapiens
Source: Harmonizome dataset CCLE Cell Line Gene Expression Profiles
Set type: cell line
Association: gene-cell line associations by differential expression of gene across cell lines
Measurement: gene expression by microarray

High expression (804):
LOC100505718, ZNF438, GCFC2, C9orf78, INPP5E, SRFBP1, C2CD2, GPR78, ZNF883, MRPL50, FEZ2, MRPL41, ZNF32-AS3, TEFM, NTMT1, SNHG7, HSPA14, KRR1, MRRF, ZFP37, OPLAH, HCG9, PRPF39, EXOSC2, OTUD6B,
ENTPD7, MTERF3, LENEP, XRCC2, TAF13, SH3BP5L, DPH7, C1orf52, NDUFAF5, LDHAL6B, FBXW5, TRMT10C, TAF1D, ZNF672, ZNF891, DCAF13, JKAMP, CD68, CMTR2, TAS2R41, ZNF556, TYW3, FKTN, PTRH1, ST6GALNAC4,
MAP1LC3C, PRR22, TMEM74B, SNAPC4, RIOK2, CKS2, MIGA2, TEX10, WDR90, COPS4, ESF1, UQCRB, UTP15, C1D, RBM45, SMURF2, NUDCD1, COMMD8, ZMYND19, GIN1, LINC00330, ZNF343, TRAPPC13, CRLS1, PHF5A,
MSANTD3, PRXL2C, GK2, ZNF23, PAXX, ZNF567, ABITRAM, REXO4, AADAT, NEMP2, ASB6, ZNF473CR, HTR1A, THUMPD2, MED31, FLNB-AS1, SNORA72, ELOC, TAF5L, DGCR8, CAPRIN2, URM1, LOC100130938, TMEM70, USF1,
LOC152225, HAUS2, BLOC1S2, MIX23, ZNF562, MTBP, SNORA61, PKN3, DDX31, ERI2, ATP5MJ, TOMM5, ERVK13-1, ZNF37A, ZNF707, NIFK, ASNSD1, SETD6, OXSM, NEK4, DNLZ, PUS7L, NOC3L, ZMYND15, LSM5,
PP2D1, HSD17B1, ORMDL1, G6PC1, AFG3L1P, RAD54B, ZPBP, RMDN1, MRS2, RCHY1, SNORA74A, COMMD5, PSMA4, RPL30, IMPA1, POLR2H, DEF8, MRGPRX1, IQCF2, LIPT1, DPH3P1, LOC100505658, ANKRD19P, RPF2, MRPL57,
LOC100505841, FAM204A, CAPN15, ARL5A, RPL22L1, LOC100507065, COPS2, ZNF474, RNFT1, TMEM203, MAPKAP1, RIDA, POP7, HAT1, FBXW2, ZNF180, ANKRD31, SNRPD1, G6PC2, ZNF7, PPM1J, TMEM126A, ANAPC10, H4C7, ZNF655,
SEPTIN4, GCNT7, MRPS18C, POLE4, CIBAR1-DT, MAGOH, OCLM, CENPQ, COPS9, RABEPK, LOC284395, THAP1, ZSCAN26, COQ3, PDCD2, CD274, LYG1, HSCB, C8orf76, DNAJC2, CTU2, RECQL4, SS18L2, ZNF10, HAUS1,
CEP290, ACER1, ZNF394, GPN3, TONSL, CHUK, SSNA1, LOC100289361, MRPL13, NDUFAF6, NOL8, ESCO2, TOR1A, MRPL32, CDH20, GEMIN6, FKBP15, CHCHD1, ZNF140, CCDC66, LINC01599, MIR3682, NUP58, ORC5, MT1M,
KCNRG, TPRKB, BCCIP, RABGGTB, HES7, ZNF26, SMNDC1, LRRC55, CDC123, LTK, MED22, ZNF593, GPR45, MRPL1, MRPL20, H4C4, INVS, CROCCP2, IL7, LLPH, SEMA3D, KRTAP4-8, SMAGP, ST6GALNAC6, NKX3-1,
TRMT44, MPP3, GLRX, ZNF14, DPM1, HAGHL, BCL2A1, FAM47A, NOP10, SMIM26, TUSC2, NDUFB3, NAE1, GPR75, MUC12, ZDHHC11, RWDD1, DCAF4L1, MSH4, SNORA25, ERCC1, DRD3, IL17RE, NAA20, MTIF2,
CHAC2, ITGB3BP, SUV39H2, PSMA2, POLR2K, UBE3C, LOC286370, ZNF37BP, THOC6, NDUFB2, SNORA68, ERCC8, LOC100272217, IL17A, TRMU, COL27A1, PIERCE1, NENF, AMELX, FXYD4, LYZL6, C3orf62, AXDND1, DLG4, ZNF300,
PSMB7, TXNDC17, FASTKD1, USP16, ARSF, CNIH4, SURF2, POMP, RSPH4A, POLR3F, ATP5ME, LYZL4, MRPS15, CFAP36, MAMDC4, TIMM23, SF3B6, ZNF189, RTP1, MGC24103, UQCC4, TRPC5, WDR43, H2BC13, TRDMT1,
ABHD13, IPPK, AQP8, PTRH2, PPA2, ARHGAP27P1, QSOX2, MRPL39, ATP6V1C1, UCK1, RAD9B, RINT1, GNPDA1, ZNF684, UBE2Q2, OR8D1, ZNF366, EMC2, ZFAND1, ISCA1, ZNF283, ZNF442, ZRANB2-AS1, ZEB1, ACTR6,
RBIS, MROH2B, DGKG, CIAO2A, GTPBP10, VPS13B, MRPS17, STC1, TBATA, KRTAP7-1, ZCCHC13, EEF1E1, RACGAP1P1, CACNG5, SCGB1C1, MAPK12, COA4, MGC34800, PHF19, TELO2, RPS27A, TEX12, LOC100507277, TRAV26-2, GSTO1,
ARMC10, ZNHIT3, ATP5MG, TTN, SLC27A5, PPP2R3C, ZNF234, MCL1, RLIG1, VPS50, GJD2, DNAJC25, ATP5F1C, RAD51AP1, CCT2, COPS5, TRMT11, BAG2, HDAC3, ORC4, SEC61B, IL17F, CACNG1, TRAV10, UBXN8,
ADTRP, SHC1, LOC285819, PET117, DDX55, RPS19BP1, NBN, ZNF32, LSM3, PPWD1, CD2BP2, CHST5, MTPAP, PRG4, LOC728485, EPHX4, DNAAF11, OSTCP1, ATAD3B, BCL7C, PIGF, RABL6, ZNF696, MIR4453HG, EIF3E,
LOC401442, CLEC10A, LOC90834, GPATCH11, ENTR1, CDK10, WDR73, CUL2, MTNR1A, POP1, ATP6V1G1, KRTAP4-9, LAIR2, CTAGE11P, NAA38, EEF1AKMT1, ANKRD23, PRRG3, SEC61A2, KIAA1586, LOC440117, LINC00460, MTMR6, RPL14, EMC8,
BOLA3, NDUFAF4, OR5J2, MRPL15, NLRP8, CABP2, FAM209B, RBM12B-AS1, SLC22A13, LOC340357, SFT2D1, AGPAT2, SLC25A32, ARPC5L, TAS2R14, G0S2, TENT5D, EXTL2, LOC400940, SPATA33, TRBV7-3, CCDC190, TTF1, TRMT6, EMC6,
FBXL6, ZNF232, LOC100129104, VDAC3, CCDC32, YARS2, TMEM216, SLC6A18, ZDHHC6, FASTKD2, KGD4, RILP, POP5, MNX1, NOP58, RANBP6, TRNT1, LRRC40, NDUFB6, LOC100129476, LOC284798, PPP1R16A, LOC286178, DNTTIP2, LSM10,
LPIN3, CFAP54, ZNF700, THAP6, POFUT3, IFRD2, RGSL1, ODC1, SDHAF3, LILRA3, ZNF585A, EBLN2, SNHG12, ZC3H15, ZNF215, DNAJC24, SETD9, SMUG1, TBK1, TASP1, TTPA, SRP14, UTP23, UQCRQ, C22orf31,
MTMR8, PPP4R2, RFK, MMADHC, C18ORF21, CLRN1, PRELID1, LPA, ZNF441, SF3B5, MRGBP, LOC100131496, C11ORF48, LRP5L, TMEM106C, SERTAD1, MS4A2, ANKRD39, AKR1D1, LINC00482, TAS1R2, THNSL1, CENPN, WDR75, DMRT2,
MAD2L1, TIMM8A, UPP1, SEMA7A, DCLRE1A, CACYBP, PLEKHG7, TFB2M, DEFA4, CSE1L, TAF9, KLHL17, CIMIP2B, PSMC3IP, TMEM145, ECHDC1, PROCR, LOC100505716, MRPS21, NPM2, CMC2, ARHGAP39, LCAT, RNF217-AS1, RAB12,
UFSP1, PTGES2, H2AZ1, LYVE1, SPHK1, PFDN4, ARL9, IGHV4-34, NXT1, MRPS28, SSR3, REDIC1, MTLN, ZNF35, GTF3C4, LOC339874, CLEC4G, CELA2A, PAXBP1, STRIP2, NAT16, NT5C, MTAP, LOC284023, SNRPB2,
TMED5, DCTD, ZNF639, ZNF572, GRID2, BID, TMEM126B, PGLYRP2, LOC145474, GTF2H1, OR1J4, DSCC1, TIPIN, H1-6, HDHD5, IER3IP1, CSPP1, GNRHR, OR7A10, WDR87, ZNF138, ADCK5, RBMY2FP, C2orf69, MRPL30,
BCAN, ZNF485, ZNF112, SPOUT1, CLTC-IT1, HAUS3, SURF6, TBX22, MED11, LINC02716, POLE2, USP15, ARIH2, MPHOSPH10, NUDT12, UBE2W, HINT1, MC3R, MIR17HG, MRAP, NSMF, NHLH2, NABP2, POMK, PCBP1-AS1,
INIP, SHANK1, HGF, TMEM277P, SLC27A4, FERRY3, NSMAF, LSM6, RBSN, MSI1, CDK17, ITGB1BP1, SSBP1, LYG2, CNPY2, MYNN, GLMN, TRMT5, ENTPD2, C19orf48P, ATF1, RNF126P1, PRELID3B, UQCR11, IL4,
ZNF3, CABP4, TTLL11, LRRCC1, THAP5, DKFZp451B082, MASP2, CKLF, GFPT2, ANO7, ZNF251, CCNE2, PIDD1, SACS-AS1, PRPF40A, CAV3, TLCD5, FLJ32955, AHI1, SLC25A26, RBM12B, PTCH2, C12orf60, TSR3, RSRC2,
GNB3, OR52D1, IFI27L2, GP6, ZNF268, ROMO1, KCNQ4, SPA17, TMF1, ETF1, HOTTIP, TBC1D13, PSMD5, POLR1H, APOBEC3F, SND1-IT1, ZFP69, GGN, CGRRF1, ZNF200, SNHG10, LOC100506473, KRTAP3-3, TMCO2, PLK4,
METTL5, BCL10, SLC23A3, BCAP29, ZNF222, FAM217B, CASP4, KRTAP3-2, CENPS, RMND1, PCARE, ABCD4, FAM181A, TAF1C, TMPRSS11B, CD209, MND1, FSD1L, RBM18, LINC02878, PRPF18, IQUB, MAPT-AS1, ZNF577, SMR3A,
DRC9, SELENOH, LYPLA1, MTFMT, MIS12, ZNF350, PGAM5, KBTBD8, MCRIP2, AQP2, TAAR3P, NT5C1B, CCL16, HYAL6P, GTF3A, KATNBL1, SELENOK, COPRS, ERGIC2, TMEM38B, PAK6-AS1, CCDC59, SLC25A25, ZNF669, C9orf85,
PSMG1, PAK1IP1, ZNF587B, F13B, SIGIRR, TRAPPC14, LDHB, FAM91A1, IQCC, TMEM52, C19orf47, RPS6KB2, RPUSD1, RAD51C, LOC442028, CNBD1, DIMT1, LOC100507507, LINC00574, EXOSC9, AKAIN1, PARPBP, BLOC1S1, UBE2V2, PRSS58,
METTL18, C3orf38, ZNF267, CFAP47

Low expression (159):
TGFBRAP1, IK, LOC100506354, FAM168B, CDK13, LOC100128993, PPP3CC, BICRAL, DAZAP2, TEX30, SEL1L, FOXE1, BPIFB1, SKIL, ENAM, SEC63, DDIT4, CATSPERD, MAN2A1, CBX5, CCDC92, FADS1, GNAT3, CAPNS1, WASF2,
PTOV1, RBMS1, EIF4G1, MLH1, BOLA1, ZNF274, TRIOBP, ATXN10, CHD8, MARCHF6, GANAB, FTO, SMIM14, ACTR2, NFE2L1, UBR4, THBS3, ZMIZ1, GOT1, OPN3, SDCCAG8, NCOR1, LOC646214, GARS1, COPG1,
SCOC, SART1, KDM4A, DICER1, BICD1, HLA-DRB1, ATP6V1A, COXFA4L2, SP1, SPATC1L, CD226, MOGAT2, PRRT2, LCMT2, TM9SF2, TTC13, CKAP5, SIN3A, TIGD7, DDB1, C1QA, HERPUD2, PSCA, CIB4, DLX3,
DCTN1, CDK2AP2, TTC7B, UQCRC2, KAT6B, XRCC1, HMMR, COPA, CAHM, OS9, COL8A2, AHR, SEC31A, CREBBP, DHCR7, KDM8, UBAC2, PAK2, ATP6AP1, ZNF217, EEFSEC, FAM135A, RTL9, ATP6V0E2, KIDINS220,
CAT, ZNF256, SERINC3, CLTC, USP11, SAFB, EPM2AIP1, MTERF1, TRIM44, HDAC4, CD101, GLCCI1, ALPK3, HDGFL2, ERCC4, NXF5, TSSK4, ACTB, FOXC1, PIM1, RCC2, FNBP1, STOM, SF3B2, LHX9,
HLTF, DDO, AEBP2, SRD5A1, TMEM204, SERTAD2, GCOM1, AMOT, HINT2, HDLBP, PLD3, TMCC1, CD3G, ATXN1, PRPF6, LRIF1, CLYBL, GDAP1L1, FBXL18, GIGYF2, RDX, ATP1A1, HNRNPUL2, CALML3, CDKN2D,
NR1D2, ARCN1, GPKOW, ELOVL5, HBP1, SUN2, SMAD7, TOM1L2, UGGT1
